Organism: Homo sapiens
Source: Harmonizome dataset HMDB Metabolites of Enzymes
Set type: metabolite
Association: protein-metabolite associations by manual literature curation
Measurement: association by literature curation

Genes (34):
LIPC, MOGAT2, LIPA, PNLIPRP1, LIPG, MTTP, APOA1, APOC3, CES1, PNLIPRP2, MGLL, MOGAT3, APOA5, PNLIP, P4HB, CEL, LIPF, APOB, DGAT1, CPT1A, CD36, APOA4, PLB1, DGAT2, LPL,
LIPE, SLC27A1, CPT2, MOGAT1, APOE, CPT1B, PNPLA3, CETP, PNPLA4

Set: TG(14:1(9Z)/18:3(9Z,12Z,15Z)/18:3(9Z,12Z,15Z))
Link: http://www.hmdb.ca/metabolites/HMDB48269
